# defecation variant WBPhenotype:0000650

Organism: Caenorhabditis elegans
Source: WormEnrichr library Phenotypes WormBase 2018
Set type: genes associated with a phenotype

Genes (15):
aex-1, aex-2, aex-3, aex-4, aex-5, aex-6, egl-2, folt-1, gpla-1, hid-1, itr-1, snf-1, snt-1, unc-101, unc-2
